receptor decoy activity
Sus scrofa, Gene Ontology annotations

Binding and sequestering a specific receptor ligand to prevent it from binding to its regular receptor.

Identifier: GO:0140319
Synonyms: decoy receptor
Parent terms: is a molecular sequestering activity
Aspect: molecular function
Evidence codes: IEA electronic annotation; ISS sequence or structural similarity

Genes annotated directly (4):
- ACKR2 (atypical chemokine receptor 2): enables, IEA
- ACKR5 (atypical chemokine receptor 5): enables, IEA
- CTLA4 (cytotoxic T-lymphocyte associated protein 4): enables, IEA; ISS
- NPR3 (natriuretic peptide receptor 3): enables, IEA
